Compound: PD233761
Species: Homo sapiens
Database: Probes & Drugs

Targets (5):
- ALDH1A1 (aldehyde dehydrogenase 1 family member A1): biochemical pActivity 7.0
- L3MBTL1 (L3MBTL histone methyl-lysine binding protein 1): biochemical pActivity 5.25
- MAPT (microtubule associated protein tau): biochemical pActivity 4.9
- RORC (RAR related orphan receptor C): biochemical pActivity 4.45
- TGR: biochemical pActivity 6.5
